Organism: Homo sapiens
Source: Harmonizome dataset COSMIC Cell Line Gene Mutation Profiles
Set type: cell line
Association: gene-cell line associations by mutation of gene in cell line
Measurement: gene mutation by data aggregation

Genes (581):
A2ML1, ABCA13, ACADS, ACP3, ACSL6, ADAMTS16, ADAMTS20, ADAMTSL3, ADCK2, ADCY7, ADGRB1, ADGRE3, ADGRL2, ADGRL4, ADO, AFP, AGAP1, AGL, ALDH4A1, ALDH9A1, ALPL, AMBRA1, ANK2, ANK3, ANKRD30A,
ANKRD30B, ANO5, ANO8, APBA2, APLNR, AQP1, ARHGAP39, ARHGAP9, ARHGEF11, ARMC9, ARTN, ASB5, ASIC4, ASNS, ASXL3, ATG2B, ATP2A2, ATP2C2, ATP5PB, ATP6V0C, ATRN, AVEN, BAG5, BCKDHB, BCL7C,
BICDL1, BMP1, BMS1, BNIP3L, BPIFC, BRD10, BRWD1, BTBD8, BTF3, C1D, C1QTNF3, C2CD3, C9, CACNA1I, CACNA2D3, CACNG3, CAMK1G, CAPN10, CAPN8, CARD6, CARS1, CASQ1, CCDC159, CCDC7, CCDC88A,
CCNC, CCR2, CD1B, CDH10, CDH16, CDH4, CDH8, CELF6, CER1, CFAP43, CHD1, CHD8, CHTOP, CIB2, CLCN1, CLCNKB, CLDND1, CNOT10, CNTN6, COBL, COBLL1, COL18A1, COL6A1, COL9A1, COLGALT2,
CPXM2, CRB1, CRYBG1, CSF2RB, CSMD1, CSMD2, CTNNA2, CUBN, CUL5, CXCL8, CXCR4, CYP3A5, CYTH4, DAGLA, DBX2, DCC, DCLK1, DCST1, DCT, DDX60L, DENND1A, DENND1B, DGKD, DGKZ, DIP2A,
DLGAP5, DMBT1, DNAH10, DNAH8, DNAH9, DNMT3A, DOK3, DOP1A, DOP1B, DPYD, DTNA, DTX2, DYNC1H1, DYRK3, DZIP1L, E2F8, EARS2, ECM1, EDA2R, EIF2AK3, EIF2B1, ENPEP, ENPP7, EPHB6, EPS8L3,
ERO1B, ERVW-1, EVC2, EXOC5, EXPH5, F2RL2, FAM124A, FAM124B, FAM135A, FAM135B, FAM13A, FANCD2, FANCI, FAR2, FASTKD5, FAT3, FBXL18, FBXW9, FCRL3, FLG, FLI1, FMN2, FNDC8, FOLR1, FOLR2,
FOXN1, FOXP2, FREM2, FRG2C, FRMD4B, FSIP2, FSTL5, GABRA2, GABRA5, GABRB2, GADL1, GALC, GALNT17, GALNT7, GALNT8, GBF1, GBP6, GCLM, GJA8, GOLGA8R, GPD1L, GPHN, GPLD1, GPRIN3, GREM2,
GRIN2B, GRM3, GRM5, GRSF1, GYPA, HCFC1, HCK, HCN1, HDAC9, HDLBP, HENMT1, HFM1, HIPK1, HNRNPF, HOPX, HOXD3, HPSE2, HS6ST1, HTR7, HYDIN, IGF2R, IGFLR1, IHO1, IL25, IL31RA,
INF2, INSC, INSL5, IQSEC1, IRAK4, ISX, ITGA4, ITGAD, ITM2B, ITPKB, IZUMO3, JMJD8, JPH3, KAT7, KATNAL2, KATNIP, KCNA4, KCNA5, KCNJ10, KCNJ3, KDM3B, KDM5C, KEL, KERA, KIAA1328,
KIF1A, KIF26A, KIRREL1, KIT, KL, KLHL40, KRT24, KRT31, KRT5, KRT85, KRTAP10-7, KRTAP13-4, LAMA2, LAMA5, LAMB2, LAMC1, LAP3, LCE1E, LCTL, LGR5, LHFPL5, LILRA3, LIMCH1, LOXL4, LPA,
LRP1B, LRRC15, LRRC3B, LRRC53, MACF1, MAGEC1, MAMLD1, MAN1A2, MAP1B, MBP, MED10, MGAM, MIGA1, MLXIPL, MMS22L, MOGAT1, MRC1, MRGPRX3, MROH7, MS4A14, MUC3A, MUC3B, MUC4, MYC, MYH15,
MYLK, MYO10, MYO1F, MYO7A, NCOR2, NDST3, NECTIN1, NEXMIF, NGDN, NID1, NLGN1, NLGN4X, NLN, NMNAT3, NPBWR2, NPC1L1, NPHP1, NPR1, NPR3, NPY1R, NPY2R, NR1H4, NRP2, NRXN1, NUMA1,
NUP153, NUP210L, OAS2, OPCML, OR10A5, OR10R2, OR13C2, OR1S2, OR2C3, OR2L1P, OR2L2, OR2M2, OR2T2, OR2T29, OR2T4, OR4C3, OR4K17, OR51J1, OR51S1, OR56A3, OR5D16, OR5T3, OR6C75, OR6P1, ORC6,
OXGR1, PAPOLA, PARP12, PAX1, PAX8, PBX4, PCDH1, PCDH15, PCDH18, PCDHA6, PCDHAC1, PCDHAC2, PCDHB15, PCDHB2, PCDHB5, PCK1, PDE3A, PDE4B, PDE4DIP, PDE9A, PDGFRA, PDHX, PDLIM1, PDLIM3, PDS5B,
PER3, PFKP, PGGT1B, PHC1, PHC1P1, PHETA2, PHF3, PIGF, PIGN, PIK3C2G, PIPOX, PITPNM1, PITX1, PIWIL3, PLA2R1, PLCB4, PLPPR5, PLXDC1, POLI, POM121L12, PPARA, PPP4C, PRAG1, PRG4, PRKAG2,
PRKAR1B, PROM2, PROX1, PRSS50, PRUNE2, PSEN2, PSG4, PSMD1, PTDSS1, PTER, PTK7, PTPRB, PTPRS, PUM1, QSER1, QTRT1, RAB11FIP2, RAB30, RARRES2, RASA4, RASEF, RASGRF2, RASSF8, RBFOX1, REG3A,
REG3G, RFX7, RIC1, RIMS1, RNF103, RNF123, RNF40, ROR1, ROS1, RPH3AL, RPL10L, RPL27, RRM1, RRP7A, RSBN1, RSPH6A, RSU1, RTTN, RYR3, SCN10A, SEC31A, SELENON, SH3BP1, SI, SIGLEC5,
SIRAL2, SLC10A6, SLC12A1, SLC12A5, SLC16A12, SLC22A10, SLC29A4, SLC35A5, SLC36A2, SLC3A1, SLC4A3, SLC4A4, SLC6A9, SLC7A3, SLCO6A1, SLFN5, SLIT3, SMARCA4, SND1, SNRPB, SORCS1, SORCS3, SP3, SPAG16, SPATA31D1,
SPATA31D4, SPDYE1, SPECC1L, SPIC, SRCAP, SRRT, STAT5B, STK11, STXBP3, STXBP5, SYNCRIP, SYNE1, SYTL2, TAFA1, TBX22, TC2N, TCHH, TCP11L2, TECPR1, TEKT5, TET2, TEX14, TGM6, THEMIS, THSD7A,
THSD7B, TLL2, TMEM117, TMEM132C, TMEM156, TMPO, TMPRSS12, TNNI3K, TOPORS, TP53, TPRG1, TPTE, TPTE2, TRAF1, TRIM49C, TRIM64C, TRIP4, TRMT2A, TRPM1, TRPM2, TRPV5, TSC22D2, TSHZ3, TSSK6, TTC29,
TTN, TULP4, TUSC3, TXNDC16, UAP1, UBR3, UGT2B11, UNC79, UNC80, UROC1, USH2A, USO1, USP13, USP34, USP40, VASP, VCAM1, VWA1, VWA3A, VWA3B, VWA5B1, VWF, WDR27, WDR36, WDR64,
WNK1, WNT7A, WSB1, XIRP2, XKR3, XRCC5, XXYLT1, YEATS2, YIPF1, ZBTB26, ZBTB41, ZC3H13, ZCCHC12, ZFC3H1, ZFP57, ZFP62, ZNF248, ZNF354B, ZNF367, ZNF559, ZNF561, ZNF584, ZNF622, ZNF658, ZNF700,
ZNF701, ZNF814, ZNF827, ZNFX1, ZNG1A, ZSCAN10

Gene set: EKVX
Non-small cell lung adenocarcinoma cell line. (BRENDA Tissue and Enzyme Source Ontology, BTO_0004077)
